ZNF703 (Homo sapiens): relations recorded in MSigDB transcription factor motif sets

ZNF703 has its expression controlled by EGR1; EGR2; EGR3; GATA3; GTF3A; HNF1A; LEF1; MAZ; PAX2; REPIN1; SP1; SP3; TCF4; TFAP2A; TFAP2C; ZBTB14.